Gene list: 4-Hydroxyproline
Species: Homo sapiens
Database: Harmonizome dataset HMDB Metabolites of Enzymes
Description: A hydroxyproline where the hydroxy group is located at the 4-position. It is found in fibrillar collagen. (Chemical Entities of Biological Interest Ontology, CHEBI_20392)
Link: http://www.hmdb.ca/metabolites/HMDB00725
Set type: metabolite
Association: protein-metabolite associations by manual literature curation
Measurement: association by literature curation

Genes (12):
- PYCR2 (pyrroline-5-carboxylate reductase 2)
- P4HA3 (prolyl 4-hydroxylase subunit alpha 3)
- P4HTM (prolyl 4-hydroxylase, transmembrane)
- EGLN3 (egl-9 family hypoxia inducible factor 3)
- SLC1A4 (solute carrier family 1 member 4)
- P4HA2 (prolyl 4-hydroxylase subunit alpha 2)
- EGLN2 (egl-9 family hypoxia inducible factor 2)
- EGLN1 (egl-9 family hypoxia inducible factor 1)
- PYCR3 (pyrroline-5-carboxylate reductase 3)
- P4HA1 (prolyl 4-hydroxylase subunit alpha 1)
- DPP4 (dipeptidyl peptidase 4)
- PYCR1 (pyrroline-5-carboxylate reductase 1)
